Organism: Mus musculus
Source: miEAA, miRTarBase mature

microRNAs (1):
mmu-miR-126a-5p

microRNA set: Phf13
